Disease: microcephaly, short stature, and limb abnormalities
Species: Homo sapiens
Database: Rat Genome Database disease ontology annotations
Description: An osteochondrodysplasia that is characterized by intrauterine growth retardation, microcephaly, variable short stature, and limb abnormalities mainly affecting the upper limb and radial ray and that has material basis in homozygous or compound heterozygous mutation in the DONSON gene on chromosome 21q22. Biallelic mutation in the DONSON gene can also cause microcephaly-micromelia syndrome, a more severe disorder that usually results in intrauterine or perinatal death.
Identifier: DOID:0081431
Synonyms: DONSON-related microcephaly-short stature-limb abnormalities spectrum; MISSLA
Parent terms: is a autosomal recessive disease; is a osteochondrodysplasia; is a Musculoskeletal Abnormalities
Evidence codes: IAGP association of genotype and phenotype

Genes annotated directly (1):
- DONSON (DNA replication fork stabilization factor DONSON): IAGP from ClinVar; IAGP from OMIM; IAGP from ClinVar PMID:25741868; 2 more
